# PMC2648232__F6

Organism: Homo sapiens
Source: Harmonizome dataset PFOCR Pathway Figure Associations 2023
Set type: pathway

Pathway mapping of OPC differentiation inducer genes (Pathway Figure Optical Character Recognition, )

Genes (10):
PTPRR, NLGN3, TSPAN2, DUSP10, MBP, TGFB3, DLG4, TRPC4, PTPRJ, PLP1

Study: PMC2648232
Link: https://pfocr.wikipathways.org/figures/PMC2648232__F6.html
